Organism: Nakaseomyces glabratus CBS 138
Source: Gene Ontology annotations
Aspect: molecular function
Evidence codes: IEA electronic annotation

Genes annotated directly (1):
- CAGL0J09394g: enables, IEA

GO term: indole-3-acetaldehyde reductase (NADH) activity
Catalysis of the reaction: indole-3-ethanol + NAD+ = (indol-3-yl)acetaldehyde + H+ + NADH.
Identifier: GO:0047018
Parent terms: is a alcohol dehydrogenase (NAD+) activity
